beta-catenin binding
Xenopus laevis, Gene Ontology annotations

Binding to a catenin beta subunit.

Identifier: GO:0008013
Parent terms: is a protein binding
Aspect: molecular function
Evidence codes: IDA direct assay; IEA electronic annotation; ISS sequence or structural similarity

Genes annotated directly (8):
- sox17a.L (SRY-box 17 alpha L homeolog): enables, IDA PMID:10549281; IDA PMID:15163629
- sox17b.S (SRY (sex determining region Y)-box 17 beta, gene 1 S homeolog): enables, IDA PMID:10549281; IDA PMID:15163629
- btrc.S (beta-transducin repeat containing E3 ubiquitin protein ligase S homeolog): enables, IDA PMID:11955436
- dvl3.L (dishevelled segment polarity protein 3 L homeolog): enables, ISS
- apc.L (adenomatous polyposis coli L homeolog): enables, IEA; ISS
- sox3.S (SRY-box 3 S homeolog): enables, IDA PMID:10549281
- zbtb33.S (zinc finger and BTB domain containing 33 S homeolog): enables, IDA PMID:15543138
- sox17a.S (SRY-box alpha 17 S homeolog): enables, ISS

Genes annotated directly: enables, IEA (14):
apc.S, apc2.L, bcl9.L, bcl9.S, bcl9l.L, bcl9l.S, chd8.L, chd8.S, ctnnbip1.L, ctnnbip1.S, lzic.L, med12.L, pin1.L, pin1.S
